fetal akinesia deformation sequence syndrome 3
Xenopus laevis, Alliance of Genome Resources disease annotations

A fetal akinesia deformation sequence that has material basis in homozygous or compound heterozygous mutation in the DOK7 gene on chromosome 4p16.3.

Identifier: DOID:0111376
Synonyms: FADS3; fetal akinesia deformation sequence 3
Parent terms: is a autosomal recessive disease; is a fetal akinesia deformation sequence syndrome
Evidence codes: IEA electronic annotation

Associated genes (2):
- dok7.S (docking protein 7 S homeolog): implicated via orthology, IEA based on DOK7 (Hsa)
- dok7.L (docking protein 7 L homeolog): implicated via orthology, IEA based on DOK7 (Hsa)
